GO term: regulation of microglial cell migration
Species: Canis lupus familiaris
Database: Gene Ontology annotations
Description: Any process that modulates the frequency, rate or extent of microglial cell migration.
Identifier: GO:1904139
Parent terms: is a regulation of glial cell migration; is a regulation of macrophage migration
Regulates: regulates microglial cell migration
Child terms with annotated genes: positive regulation of microglial cell migration (2)
Aspect: biological process
Evidence codes: IEA electronic annotation

Genes annotated directly (1):
- P2RY12 (purinergic receptor P2Y12): involved in, IEA

Further genes annotated to more specific terms (2):
CSF1, TREM2
